thiol oxidase activity
Danio rerio, Gene Ontology annotations

Catalysis of the reaction: 2 R'C(R)SH + O2 = R'C(R)S-S(R)CR' + 2 H2O2.

Identifier: GO:0016972
Parent terms: is a disulfide oxidoreductase activity; is a oxidoreductase activity, acting on a sulfur group of donors, oxygen as acceptor
Child terms with annotated genes: flavin-dependent sulfhydryl oxidase activity (3)
Aspect: molecular function
Evidence codes: IEA electronic annotation; ISS sequence or structural similarity

Genes annotated directly (4):
- ero1b (endoplasmic reticulum oxidoreductase 1 beta): enables, IEA
- ero1a (endoplasmic reticulum oxidoreductase 1 alpha): enables, IEA; ISS
- qsox2 (quiescin Q6 sulfhydryl oxidase 2): enables, IEA
- qsox1 (quiescin Q6 sulfhydryl oxidase 1): enables, IEA
